GO term: seryl-tRNA aminoacylation
Species: Candida tropicalis MYA-3404
Database: Gene Ontology annotations
Description: The process of coupling serine to seryl-tRNA, catalyzed by seryl-tRNA synthetase. The seryl-tRNA synthetase is a class-II synthetase. The activated amino acid is transferred to the 3'-OH group of a serine-accetping tRNA.
Identifier: GO:0006434
Parent terms: is a tRNA aminoacylation for protein translation
Aspect: biological process
Evidence codes: IEA electronic annotation

Genes annotated directly (2):
- SES1 (serine--tRNA ligase): acts upstream of or within, IEA
- CTRG_03001 (putative serine--tRNA ligase): acts upstream of or within, IEA
